Ferroptosis suppressors, FerrDb: gene and evidence
Organism: Homo sapiens
Each line gives the evidence, then the gene.

SPOP inhibits ferroptosis in heart tissue of DCM mice [SPOP inhibits VDAC3, VDAC3 promotes Ferroptosis; validated; PMID 39549880] -> SPOP
SPC25 Activates the Warburg effect to Inhibit Ferroptosis in Prostate Cancer Cells [SPC25 inhibits Ferroptosis; validated; PMID 39558547] -> SPC25
REEP6 promotes OSCC cell proliferroptosisration by inhibiting cellular ferroptosis [REEP6 inhibits ACSL4, ACSL4 promotes Ferroptosis; validated; PMID 39566754] -> REEP6
DDIT4 Deficiency Triggers ferroptosis in H pylori-infected Gastric Tissues [DDIT4 inhibits Ferroptosis; validated; PMID 39943905] -> DDIT4
Metabolic dysregulation caused by loss of ACSM1/3 led to mitochondrial oxidative stress, lipid peroxidation, and cell death by ferroptosis [ACSM1 inhibits Ferroptosis; validated; PMID 38657108] Hence, knockdown of ACSM1 resensitizes RIPK4 KO cells to oxidative stress and ferroptotic death [ACSM1 inhibits Ferroptosis; validated; PMID 39316049] -> ACSM1
Metabolic dysregulation caused by loss of ACSM1/3 led to mitochondrial oxidative stress, lipid peroxidation, and cell death by ferroptosis [ACSM3 inhibits Ferroptosis; validated; PMID 38657108] -> ACSM3
Furthermore, suppression of zinc finger DHHC-type palmitoyltransferase 7 (ZDHHC7) enhanced ferroptosis by activating YAP1 in OCCC cell lines [ZDHHC7 inhibits YAP1, YAP1 promotes Ferroptosis; validated; PMID 38958503] -> ZDHHC7
Knockdown of TYMS Promoted Cell Ferroptosis [TYMS inhibits Ferroptosis; validated; PMID 38961034] -> TYMS
PD-L1 deficiency sensitizes cells to ferroptosis due to increased cellular ROS [CD274 promotes SOD2, SOD2 inhibits Ferroptosis; validated; PMID 38985676] -> CD274
For the circCOL5A1 function in CRC, we found that circCOL5A1 knockdown weakened CRC cell proliferation and invasion, and enhanced cell ferroptosis [circCOL5A1 inhibits miR-1287-5p, miR-1287-5p inhibits SLC7A11, SLC7A11 inhibits Ferroptosis; validated; PMID 39030862] -> CircCOL5A1
Skp2 deficiency aggravated sepsis-induced ALI via the induction of ferroptosis [SKP2 inhibits SLC3A2, SLC3A2 promotes Ferroptosis; validated; PMID 39079969] -> SKP2
Inhibition of DDR1 promotes ferroptosis and overcomes gefitinib resistance in non-small cell lung cancer [DDR1 promotes miR-3648, miR-3648 inhibits SOCS2, SOCS2 promotes Ferroptosis; validated; PMID 39089636] -> DDR1
FDX2 loss also sensitized cells to ferroptosis, as evidenced by compromised redox homeostasis of membrane phospholipids [FDX2 inhibits Ferroptosis; validated; PMID 39151727] -> FDX2
SP1 inhibition promotes ferroptosis and synergistically sensitizes LA breast cancer cells to abemaciclib [SP1 inhibits Ferroptosis; validated; PMID 39153252] -> SP1
However, the MLCK overexpression restored ferroptosis resistance and activity of the PMNs, resulting in increased lung injury [MYLK3 inhibits Ferroptosis; validated; PMID 39196520] -> MYLK3
Inhibition of KLF5 promotes cellular ferroptosis [KLF5 inhibits Ferroptosis; validated; PMID 39317954] -> KLF5
HECTD2 knockdown inhibits renal cell carcinoma cell growth and induces ferroptosis [HECTD2 inhibits Ferroptosis; validated; PMID 39343853] -> HECTD2
These findings suggested that overexpression of ASIC1a promotes the activation of hepatic stellate cells and inhibits ferroptosis induced by Sorafenib [ASIC1 inhibits Ferroptosis; validated; PMID 39353388] -> ASIC1
Exosomal SNHG7 released from BMSCs inhibited inflammation and ferroptosis in IL-1β-induced chondrocytes through miR-485-5p/FSP1 axis [SNHG7 inhibits miR-485-5p, miR-485-5p inhibits FSP1, FSP1 inhibits Ferroptosis; validated; PMID 39363054] -> SNHG7
GZMA suppressed GPX4-mediated ferroptosis to improve intestinal mucosal barrier function in inflammatory bowel disease [GZMA inhibits PDE4B, PDE4B inhibits GPX4, GPX4 inhibits Ferroptosis; validated; PMID 39367435] -> GZMA
miR-454-3p was strongly expressed in CAF-exo, and exosomal miR-454-3p suppressed lipid metabolism and ferroptosis in breast cancer cells [MIR454 inhibits ACSL4, ACSL4 promotes Ferroptosis; validated; PMID 39373750] -> MIR454
MPV17 Prevented Iron Overload-Induced Myocardial Ferroptosis [MPV17 promotes SLC25A10, SLC25A10 inhibits Ferroptosis; validated; PMID 39409161] -> MPV17
We found for the first time that NDUFS3 can inhibit LPS-induced ferroptosis, mitochondrial damage and oxidative stress in vivo and in vitro [NDUFS3 inhibits Ferroptosis; validated; PMID 39426231] -> NDUFS3
Increased NPM1 inhibits ferroptosis and aggravate renal fibrosis [NPM1 promotes Nrf2, Nrf2 inhibits Ferroptosis; validated; PMID 39437857] -> NPM1
CTRP13 attenuates atherosclerosis by inhibiting endothelial cell ferroptosis via activating GCH1 [C1QL3 promotes GCH1, GCH1 inhibits Ferroptosis; validated; PMID 39541845] -> C1QL3
